GO0016529 sarcoplasmic reticulum
Homo sapiens, miEAA, miRWalk GO mature

microRNAs (41):
- hsa-miR-128-3p
- hsa-miR-484
- hsa-miR-615-3p
- hsa-miR-215-5p
- hsa-miR-100-5p
- hsa-miR-132-3p
- hsa-miR-26b-5p
- hsa-miR-192-5p
- hsa-miR-193b-3p
- hsa-miR-30a-5p
- hsa-let-7c-5p
- hsa-miR-340-5p
- hsa-miR-32-5p
- hsa-miR-186-5p
- hsa-miR-197-3p
- hsa-miR-24-3p
- hsa-miR-1226-3p
- hsa-miR-155-5p
- hsa-miR-148b-3p
- hsa-let-7a-5p
- hsa-miR-375-3p
- hsa-miR-1-3p
- hsa-miR-21-5p
- hsa-miR-335-5p
- hsa-miR-142-3p
- hsa-miR-331-3p
- hsa-miR-181a-5p
- hsa-miR-31-5p
- hsa-miR-17-5p
- hsa-miR-221-3p
- hsa-let-7b-5p
- hsa-let-7f-5p
- hsa-miR-15b-5p
- hsa-miR-424-5p
- hsa-miR-25-3p
- hsa-miR-149-5p
- hsa-miR-9-5p
- hsa-miR-191-5p
- hsa-miR-34a-5p
- hsa-miR-455-3p
- hsa-miR-671-5p
